Organism: Homo sapiens
Source: Harmonizome dataset CCLE Cell Line Gene CNV Profiles
Set type: cell line
Association: gene-cell line associations by copy number variation of gene across cell lines
Measurement: copy number variation by microarray

High copy number (277):
HBM, HBA2, HBA1, HBQ1, EFNA2, FAM174C, TMEM248, SBDS, POLRMT, HCN2, RNF126, FGF22, BSG, GTF2IRD1P1, RABGEF1, MISP, PALM, SF3A2, MIR1227, PLEKHJ1, AMH, MIR4321, PEAK3, OAZ1, JSRP1,
GAMT, DAZAP1, PCSK4, ADAMTSL5, REEP6, PLK5, C19orf25, MBD3, MEX3D, APC2, LPA, UQCR11, CIRBP-AS1, CIRBP, GZMM, PRSS57, CDC34, FSTL3, MUM1, C2CD4C, SHC2, TYW1, LSM7, LINGO3, DOT1L,
PLPP2, NDUFS7, ATP8B3, RPS15, GADD45B, LMNB2, TIMM13, MIER2, TMPRSS9, SPPL2B, SREK1, BTBD2, TYW1B, ABHD17A, CSNK1G2-AS1, TCF3, SCAMP4, ADAT3, KLF16, ARHGAP45, POLR2E, GPX4, GRIN3B, TMEM259, CNN2,
WDR18, SBNO2, TRAPPC13, TRIM23, MIR4745, PTBP1, MIR3187, PLPPR3, CFD, ELANE, PRTN3, AZU1, MIR1909, REXO1, LOC100288123, KISS1R, HBZ, LOC100303749, ATP5F1D, MIDN, PIK3R1, CSNK1G2, CBARP, STK11, IZUMO4,
AP3D1, MOB3A, SGTB, ABCA7, ARID3A, ONECUT3, R3HDM4, TPGS1, MADCAM1, MKNK2, CIMAP1D, CD180, NLN, MED16, ERBIN, GNG7, SMIM22, ROGDI, GLYR1, UBN1, DNAAF8, SEPTIN12, ZNF500, ADCY9, UPF1,
CERS1, GDF1, MIR199A1, MIR4748, TMED1, C19orf38, MIR140, VASN, CORO7-PAM16, PAM16, CORO7, NUDT16L1, UBALD1, C16orf96, MGRN1, TIMM29, YIPF2, CARM1, DNAJA3, HOMER3, DDX49, COPE, ANKS3, CDIP1, NMRAL1,
HMOX2, CIB4, CIMIP2C, KCNK3, ILF3-DT, ASXL2, OTOF, WWP2, GLIS2, MIR1238, ATG4D, SUGP2, MIR638, QTRT1, ILF3, DNM2, SLC44A2, KIF3C, NQO1, NOB1, NFAT5, LOC100507501, TFAP4, C8B, SRL,
CDKN2D, KRI1, AP1M2, SLC25A42, ARMC6, ALG14, SPC24, SMARCA4, SELENOI, DRC1, RAB10, HADHA, FCSK, PPL, C8A, SPMAP2, CLEC18A, LDLR, HADHB, ADGRF3, DDX19A, ST3GAL2, GAREM2, PDE4A, DAB1,
S1PR5, IL34, TMEM161A, LOC100506083, DDX19B, AARS1, PBX4, NDUFA13, YJEFN3, TSSK6, CILP2, RAD18, MAST4, LHFPL4, EXOSC6, BORCS8, MEF2B, BORCS8-MEF2B, TSPAN16, AIF1L, MAU2, ANGPTL8, KANK2, TM6SF2, SUGP1,
HAPLN4, SRGAP3, THUMPD3-AS1, THUMPD3, SETD5, EML6, KCNC4, SNORD111, COG4, SNORD111B, LAMC3, MTMR14, SF3B3, DOCK6, NR2C2AP, RFXANK, NCAN, GATAD2A, SMG1P7, OR4F17, CCDC144CP, PSG1, CSF1, MIR1972-2, MIR1972-1,
SLC6A17, UBL4B, STRIP1, ALX3, AHCYL1, GSTM3, EPS8L3, RPS27A, MTIF2, PRORSD1P, CLHC1, CFAP36, PPP4R3B, SPECC1, PDXDC2P-NPIPB14P, AKAP10, PNPT1, RTN4, LINC01002, ALDH3A1, CYTOR, GSTM5, SLC47A2, ULK2, ALDH3A2,
CHODL, SLC47A1

Low copy number (1904):
KDM1A, PHYH, HTR1D, SLCO1A2, TLL2, MIR548AC, PHF21B, LRRC38, DDX53, LUZP1, MIR3115, IDE, MAG, DMRTA1, RERE, LINC00240, INSYN2B, HERC2, HKDC1, RBL2, MIR4756, UBAP2, ACCSL, CCR6, TMPRSS11F,
NF2, DOCK2, EYA4, NEU4, FCGBP, PRODH, MYO5A, LINC01599, VCPKMT, LRR1, NEMF, ARF6, RPS29, KLHDC2, RPL36AL, MGAT2, DNAAF2, POLE2, KLHDC1, INPP5A, LINC01588, L2HGDH, TMX1, LINC00640, FERMT2,
FRMD6-AS1, SOS2, GNPNAT1, ABHD12B, PTGDR, DMAC2L, CDKL1, PTGER2, TXNDC16, BMP4, MIR5580, ZDHHC14, KIAA0586, CFL2, DACT1, TIMM9, TOMM20L, L3HYPDH, GPR135, PSMA3, DHRS7, EAPP, IGBP1P1, SPTSSA, ACOT11,
MBIP, PTCSC3, ERO1A, PPP2R3C, INSM2, PYGL, PSMA6, TRIM9, MAP4K5, RTRAF, NFKBIA, NID2, CNIH1, CGRRF1, GMFB, CDKN3, HMG20A, LINC00597, DUSP22, CCDC175, JKAMP, SIX1, ARID4A, SIX6, ACTR10,
CCDC198, C14orf39, NAA30, AP5M1, BRMS1L, PCNX4, SNX6, NKX2-8, NKX2-1, SFTA3, MIR548Y, ACOT6, PNMA1, ZNF410, ENTPD5, PTGR2, DNAL1, ACOT4, FCF1, PROX2, AREL1, MIR4709, NPC2, ISCA2, RPS6KL1,
YLPM1, DLST, FOS, PGF, LINC01220, NEK9, TMED10, DDHD1, JDP2, RPL10L, PSEN1, ZC2HC1C, EIF2B2, MLH3, NUMB, ACYP1, SHF, CHAT, ATL1, RIOX1, ADAM20, LINC00520, TBPL2, WDHD1, SOCS4,
MAPK1IP1L, DLGAP5, KANSL1, LGALS3, FBXO34, GNG2, LPCAT4, NUTM1, EMC4, FAM177A1, BBOF1, ALDH6A1, LOC253044, CARD19, ADAM20P1, SIX4, PSMA3-AS1, TRMT5, SNORD127, CDC50B, EXOC5, PPM1A, ACOT2, SEC23A, GEMIN2,
PNN, RALGAPA1, TMCO5A, SLC25A21-AS1, GPATCH2L, MAP3K9, PAX9, MIR4505, PRORP, EMC7, PGBD4, ARHGAP5-AS1, MED6, PSMC6, STYX, DCAF4, LINGO1, SEL1L, SAV1, GJD2, ACTC1, KTN1, KTN1-AS1, RPL13AP3, MIR4308,
SGPP1, WDR89, NOP10, TMEM260, RBM25, G2E3, LOC145474, OTX2, VRTN, SYNDIG1L, ABCD4, VSX2, ERH, SLC39A9, ADAM21, SUSD6, LOC100289511, SRSF5, SLC10A1, CCDC177, GPR33, SLC38A6, PLEKHD1, MIR4707, EXD2,
RBM23, C14orf93, HAUS4, PRMT5, AJUBA, TMEM26, TRAPPC6B, MIA2, LOC100288846, SLC7A7, CLEC14A, SSTR1, RTKN2, FSCB, TGFB3, PSMB5, CDH24, CEBPE, PSMB11, MMP14, VTI1B, ARG2, RDH11, PIGH, MRPL52,
CIPC, IRF2BPL, OXA1L, BCL2L2, PPP1R3E, HOMEZ, PABPN1, BCL2L2-PABPN1, MIR208A, MYH7, MIR208B, SLC22A17, CHRM5, IL25, CMTM5, EFS, MYH6, COQ6, NGDN, FAM161B, MIR4503, MIR624, ZFYVE1, LOC100506071, STRN3,
EIF2S1, PLEK2, MNAT1, GPR137C, NIN, ADO, EGR2, ATG14, SAMD4A, GCH1, MRLN, TMEM253, SLC12A6, LINC00641, SNORD56B, SLC7A8, EGLN3, OR5AU1, TSLIG3B, RASGRP1, LINC02694, ARMH4, FRMD6-AS2, TEX21P, ERG28,
ADAM21P1, COX16, SYNJ2BP, FKBP3, DTD2, LINC03033, SLIRP, SLIRP-OT1, REM2, ALKBH1, SPTLC2, SNW1, DIO2, CABCOCO1, FLVCR2, RPGRIP1, RAB2B, TOX4, METTL3, SNORD8, SUPT16H, SNORD9, OR10G3, SALL2, LINC01553,
CDK1, SPTBN4, DLG5-AS1, DORIP1, SPRED1, NOXRED1, RPS24, POLR3A, KLHL28, IFT43, COMTD1, VDAC2, SAMD8, MIR1260A, NGB, SRP54, ACIN1, ATP6V1D, MIR3942, TTC9, PPP2R5E, BAZ1A, SCFD1, COCH, LRRC74A,
VASH1, PCNX1, CLDN5, LINC00895, ZNF770, MIR5586, NRBF2, MIR548AJ2, KATNBL1, ZNF219, RNASE7, RNASE8, ARHGEF40, SLC39A2, TPPP2, NDRG2, CHURC1, FOXA1, GPX2, RAB15, MIR4706, FNTB, LOC100506321, CHURC1-FNTB, PRPF39,
AKAP5, ZBTB25, ZBTB1, HSPA2, PPP1R36, MTHFD1, DAD1, SYNJ2BP-COX16, MYOZ1, MRPS16, DNAJC9, PLA2G12B, OIT3, AP4S1, P4HA1, ECD, NUDT13, FAM149B1, HEATR5A, HECTD1, LOC145845, ODF4, HNRNPC, FBXO33, PELI2,
CSNK1A1P1, ANP32AP1, LINC00856, DUSP13B, GSTZ1, VIPAS39, AHSA1, POMT2, TMED8, SAMD15, RDH12, ZDHHC22, MIR4510, OR4K1, LINC00648, AP1G2, ZFHX2, THTPA, FANCM, JPH4, ANXA2P3, TACR2, DHRS2, MIS18BP1, NEUROG3,
FAM241B, ARHGAP5, SERTAD4BP, LINC01551, FOXG1, OR4K14, PAPLN, HIF1A-AS2, ESRRB, ANGEL1, DNAJC9-AS1, OR4K15, UFD1, DCAF5, MAX, OR4M1, MARCHF8, RNASE1, RNASE6, GPHB5, EDDM3B, METTL17, RHOJ, RNASE2, CHN2,
MIR4708, GP1BB, SEPTIN5, SEPT5-GP1BB, ZFP36L1, ISM2, FUT8-AS1, MIR4676, TINAGL1, TOGARAM1, SYNPO2L, MSS51, PRKD1, PHYHIPL, USP54, LINC01226, EDDM3A, PIP4P1, APEX1, KLHL33, OSGEP, LRP10, RNASE10, PNP, OR4K17,
OR11H4, OR4N5, SNORD126, TTC5, RPPH1, CCNB1IP1, OR11H6, PEF1, TEP1, RNASE12, ZNF503-AS1, OR11G2, OR4K13, STON2, MIR4307, SNORA79, PLAU, C10orf55, DGCR6L, KLHL22, MIR1286, RTN4R, DHRS4-AS1, PTPN21, OR4K2,
RTN1, DUSP29, HK1, PPIF, C14orf119, ZSWIM8-AS1, NDST2, BATF, ZFYVE26, HERC4, SIRT1, DNAJC12, PBLD, HNRNPH3, ATOH7, SUPV3L1, SRGN, VPS26A, DPH6, AGAP5, TYSND1, SAR1A, SPATA7, AQR, MACROH2A2,
FABP3, CFAP70, C22orf39, MRPL40, FLRT2, OR6S1, SNORD98, CCAR1, ESR2, AIFM2, LINC01148, CCDC196, TBX1, PLEKHG3, RHOBTB1, DNAJB12, DDIT4, HCRTR1, ZC3H14, DDX21, SERINC2, SLC8A3, RNASE3, AJAP1, ZNF280A,
ZNF503-AS2, ZNF503, GALNT16, ZNF280B, MEIS2, KIFBP, RNASE9, C22orf46P, RNASE11, SNU13, GTF2A1, OTX2-AS1, PEAK1, TSSK2, ESS2, ZNF74, CHD8, LOC100130539, OR10G2, MBL1P, PLAC9, TMEM254, FRMD6, OR4E2, DLG5,
SPTB, CAMK2G, MCU, NPFFR1, CTSG, GZMH, GZMB, CXCL12, DNA2, DDX50, SLC25A16, CMA1, CBLN3, OR4Q3, POFUT4, CHCHD1, ZSWIM8, APOBEC3C, OR4K5, DHRS4L1, NFATC4, SNAPC1, GARIN2, SYT16, ZCCHC17,
SNRNP40, LTBP2, PRAME, LOC648691, ANKRD30BP3, MIR3156-1, RSU1P2, ZNF22-AS1, DEPP1, ZNF22, MIR4254, NKAIN1, OR13A1, TEF, ABHD4, TTC8, COL16A1, REEP3, ZC3H7B, CHADL, TOB2, PHF5A, CDIN1, CSDC2, PMM1,
POLR3H, RIPK3, TMEM39B, XRCC6, ACO2, DESI1, TET1, HISLA, PTP4A2, SGPL1, PCBD1, MIR4761, MICU1, ANAPC16, TDP1, TMEM229B, SYNE2, MED15, ANXA7, PPP3CB, FAM13C, UNC5B-AS1, SLC29A3, CNTN4, VSIR,
DGCR11, GSC2, SCARF2, KHDRBS1, TSHR, SFTPA2, CFAP58, PPA1, PRF1, NODAL, EIF4EBP2, MIR4482, GSTO1, AVEN, MIR609, MIR936, COL17A1, SFR1, SLK, MIPOL1, MYPN, KHNYN, SDR39U1, SPOCD1, RNASE2CP,
NRL, CPNE6, PALS1, NYNRIN, SEC14L2, CCDC157, KIAA1656, RNF215, MTFP1, L3MBTL2, CALM1, POM121L1P, GGTLC2, RASSF4, ADGRB2, RANGAP1, LINC00645, CDC45, NDUFB8, HIF1AN, WNT8B, SLF2, KAZALD1, TWNK, MRPL43,
SFXN3, MIR608, PDZD7, LZTS2, SEMA4G, SEC24C, GLUD1P3, BMS1P4, AP3M1, SLC16A9, DYDC2, DYDC1, RNASE13, ADCY4, LTB4R, CIDEB, LTB4R2, KPNA6, GPR65, APOBEC3D, SIPA1L1, FAM133CP, PARP2, CISD1, ZWINT,
ANG, RNASE4, PSMC1, SLC35F4, KEAP1, DAAM1, FITM1, DCAF11, EMC9, PSME2, PSME1, SPMIP5, PNLIP, PNLIPRP1, PNLIPRP2, PNLIPRP3, CCDC172, PCK2, SMOC1, VAX1, MIR3663, MIR3924, PSAP, DGCR5, TMEM72,
SEC31B, SF3A1, OSM, CASTOR1, TBC1D10A, LIF, ACTR3BP5, UQCR10, ASCC2, SNORD43, SNORD83A, SNORD83B, SNORD139, ATF4, RPS19BP1, EMX2, EMX2OS, INA, PCGF6, PALD1, SELENOM, MIR3941, PLEKHA1, ARMS2, INPP5J,
MTMR3, NSMCE4A, CFAP43, ATE1, ARID5B, RUFY2, ADARB2, CARMIL3, ZMIZ1-AS1, MORC2-AS1, MORC2, SLC35E4, SEC14L4, SDC4P, SEC14L3, SEC14L6, TCN2, PES1, MIR3200, TSPAN15, LINC00999, GUCD1, STN1, SNRPD3, GPR68,
LOC642361, SLC25A17, SNORA12, CHUK, BLOC1S2, CWF19L1, PRSS3P2, OLMALINC, SCD, MIR4766, DNAJB7, ST13, XPNPEP3, CHST3, CCDC6, MARCHF5, MARK2P9, NANOS1, FAM204A, PRLHR, NOP9, PRXL2A, TIAL1, BAG3, TRMT61A,
CKB, INPP5F, MIR4682, LOC284865, LINC00896, MCMBP, BAG5, TC2N, JMJD1C-AS1, CATSPERB, COA8, EIF5, SNORA28, SFTPD, TFAM, TBATA, NOVA1, ASCC1, SPOCK2, ZMAT5, NRDE2, KCNIP2-AS1, KCNIP2, HPS6, MIR3158-1,
MIR3158-2, OGA, FGF8, NPM3, POLL, FBXW4, DPCD, CCDC134, ZFYVE21, VCL, XRCC3, KLC1, RD3L, MIR2110, TDRD1, ENO4, HSPA12A, ADRB1, MIR4483, PLEKHS1, DCLRE1A, NHLRC2, CASP7, RNF31, DKK1,
CHMP4A, NEDD8, NEDD8-MDP1, REC8, TM9SF1, IPO4, GMPR2, TSSK4, MDP1, TINF2, IRF9, LRFN5, LINC00639, OR4L1, TUG1, ADRA2A, RPL13AP6, PDZD8, MIR4680, BBIP1, PDCD4-AS1, KAT6B, NUTM2A, FOXN3-AS2, SMNDC1,
LOC400927, CABP7, ANKRD9, MIR4309, HORMAD2, MTRNR2L5, MIR33A, DMBT1L1, SEPTIN3, NT5C2, CALHM3, NEURL1, RPEL1, LBX1-AS1, LBX1, TLX1NB, TLX1, C14orf180, TMEM179, SMTN, TAF5, BTBD16, PLA2G3, C10orf88, MIR1307,
ATP5MK, FAM24A, ZDHHC8, LOC388849, TRMT2A, RANBP1, MIR3618, FAM24B, LOC399815, SNORD103C, SDC3, MBL2, ATP5MJ, ADORA2A, PLEKHH1, DUSP18, GAL3ST1, APOBEC3G, APOBEC3F, SEPTIN7P9, ADD3-AS1, TMEM63C, COMT, MIR185, POM121L10P,
OSBP2, MECR, GPAM, BCRP3, NOL12, GGA1, SH3BP1, GGT1, LRRC75B, LINC00605, TNFAIP2, CDC42EP1, LGALS2, LGALS1, SMIM45, ERLIN1, NKX2-3, BTAF1, SLC25A28, CUTC, FGFBP3, TNKS2, NUDT9P1, PPP1R3C, CPEB3,
CBX7, SNORA19, PKD2L1, SHISA8, MIR3928, SREBF2, RBX1, RNF185, RABGGTA, TGM1, PRDX3, DHRS1, RAB11FIP2, LOC441666, CHLSN, POM121L9P, DGLUCY, SNORA11B, SEC23IP, PPP4R3A, ADD3, PUM1, NDUFB1, CPSF2, ATXN3,
DRG1, DIO2-AS1, UBE2D1, PIK3IP1, IPMK, LIMK2, ZCCHC24, TOP1P2, PATZ1, PPP1R13B-DT, CENPM, PIWIL3, TSPAN14, PPP1R13B, PRKG1-AS1, HABP2, SHTN1, TRUB1, KCNK18, EML5, FHIP2A, TDRD9, VWA2, DGCR2, LINC00642,
CARD10, GOLGA5, CBX6, MOK, CINP, ZNF839, WBP2NL, ALOX5, MFNG, DMC1, KDELR3, MIR1296, LOC100506472, TAB1, MIEF1, SMC3, RPL3, LINC00857, DUSP5, MGAT3, C10orf120, ACTR1A, AS3MT, CYP17A1, MIR4710,
CNNM1, VESTAR, INF2, PPP2R5C, ADSS1, ZBTB42, AKT1, SIVA1, GOT1, ZNF33B, MIR659, MIR658, R3HCC1L, MIR1287, MIR4685, HPS1, BTRC, ANKRD54, GALR3, TACC2, BMS1, IKZF5, PSTK, SH3PXD2A-AS1, CUZD1,
H1-0, GCAT, MIR1306, FAM24B-CUZD1, XPNPEP1, ENTHD1, SNORD103B, SNORD103A, PCGF5, TMEM200B, APOBEC3H, ZDHHC6, OR11H1, EXOC3L4, MARK3, YWHAH-AS1, YWHAH, ENTPD7, IFT27, COX15, CYTH4, LL22NC01-81G9.3, LINC00239, PDXP, CPN1,
HECTD2, EIF3A, LHFPL7, CSF2RB, CIMIP4, TST, NCF4, MPST, DNMBP-AS1, PAX2, RPP30, SFXN4, MIR4681, SUSD2, PDCD4, DENND10, CACUL1, ANKRD1, DPF3, A1CF, GGT5, RAC2, MAPK8, SSTR3, MIR1281,
FOXRED2, TRIP11, MIR1247, DIO3, DIO3OS, IL2RB, MIR146B, TXNRD2, RPL13AP5, LRRC18, MIR4294, KIF26A, ASPG, MIR203A, MIR203B, COX8C, SLC18A3, PGBD3, DRGX, LYSET, MOAP1, GON7, MIR5100, C10orf71, UBR7,
ASAH2B, NOLC1, PPRC1, LDB1, ELOVL3, CHGA, PITX3, ITPK1-AS1, CRYBB3, GFRA1, SHOC2, NRAP, LINC00839, TMEM273, FAM170B, VSTM4, WDR11, TMEM121, PARGP1, WDR20, DDX17, HSP90AA1, DNAL4, NPTXR, MAFF,
SUN2, TMEM184B, CSNK1E, FAM227A, CBY1, TOMM22, JOSD1, TECPR2, IFIT5, UPB1, TMEM254-AS1, C11orf16, SCUBE2, KRT8P41, NRIP3, MIR5691, TMEM9B, CRIP1, CRIP2, TEDC1, SUFU, EIF3L, BORCS7-ASMT, BORCS7, HIF1A,
CACNA1I, MTA1, CEP170B, HSD17B7P2, TEX22, PLD4, AHNAK2, GPR132, C22orf23, LOC100130899, CDCA4, ZNF37BP, POLR2F, KCNK13, CNNM2, BUB3, HMX2, PYROXD2, MICALL1, DGCR8, NCOA4, ZNF365, AP1B1P1, RFPL2, ASCL3,
SRSF4, RFPL3S, RFPL3, RTCB, MATN1-AS1, DHRS4, PTPRU, CYP2C8, EIF3D, FOXN3-AS1, LINC00502, IFI27L2, TMEM72-AS1, ABCC2, MIR4764, SLC18A2, ACSM6, LOC100128531, PIPSL, SLC35G1, PRKCH, FUT8, LCOR, C10orf95-AS1, C10orf95,
SNORD99, SNORA61, SNHG12, SNORA16A, SNORA44, RAB42, RNU11, TAF12, NFKB2, PSD, FBXL15, CUEDC2, SLC68A1, BTBD6, ERCC6, PACS2, BTBD7, OPRD1, TRNAU1AP, ARMH3, ZFAND4, MEI1, AKIP1, SNORA3A, RPL27A,
SNORA3B, TRIM66, LGMN, SGSM1, UNC5B, ZNF239, ZNF32-AS3, ZNF32-AS2, ZNF32-AS1, ZNF485, ZNF32, ZNF487, C10orf105, NUBPL, FAM170B-AS1, SLC16A8, PPP4R4, SERPINA10, FLJ37201, LINC00865, KIF20B, GSKIP, ATG2B, CSGALNACT2, BAIAP2L2,
RCOR1, MSMB, AGAP7P, MIR107, TNFRSF13C, WDR11-DT, PLCE1-AS1, ARL3, SFXN2, ANKRD2, C10orf62, UBTD1, NUDT14, MIR4534, SOX10, JAG2, CLBA1, GOLGA7B, MARVELD1, CRTAC1, SLC16A12, GPR26, IFI27, IFI27L1, SNORD113-1,
MEG8, SNORD113-2, SNORD114-1, SNORD114-6, SNORD114-5, SNORD114-4, MIR337, MIR136, MIR665, MIR493, MIR2392, MIR433, MIR432, MIR431, SNORD113-9, SNORD113-4, SNORD113-5, SNORD113-6, SNORD113-7, RTL1, MIR127, SNORD114-3, SNORD114-2, GRAP2, ACSL5,
DLK1, STOX1, PHETA2, SMDT1, NAGA, AMN, SLC25A47, PDGFB, EML1, CELF4, CYP2D6, CYP2D7, OGFRP1, TCF20, SLC5A4, LOC339666, ADSL, CEP55, MATN1, EPB41, KCNK10, MIR4295, FAM181A, FAM181A-AS1, OR4N2,
DEPDC5, TIMP3, ADCK1, HECTD2-AS1, CCDC197, DNMBP, LOC100129055, PVALB, TECTB, MIR3909, TOM1, KCTD17, ACTN1, ISX, FRA10AC1, TCL6, TCL1B, TCL1A, SERPINA4, SERPINA5, SERPINA13P, SERPINA12, MAT1A, ZNF33A, SERPINA9,
SERPINA11, MCHR1, CC2D2B, ENTPD1, SYNE3, FRAT1, FRAT2, PAPOLA, SLC25A29, AK7, MIR345, GDF10, PISD, GLRX5, SCARNA13, SNHG10, C1QTNF6, HHIPL1, TCTN3, BLNK, YTHDF2, GMEB1, WDFY4, TMPRSS6, BRF1,
FXYD4, RPS6KA5, EFCAB11, LINC00619, HNRNPA3P1, LINC00841, TBC1D12, PICK1, PANK1, XKR8, NPS, RPA2, PPP1R8, SCARNA1, THEMIS2, EYA3, ATP5IF1, DNAJC8, STX12, PKDREJ, GTSE1-DT, CDPF1, TRMU, GTSE1, DDX24,
OTUB2, SERPINA1, GTPBP1, IFIT1, IFIT1B, HTR7, NOC3L, DICER1, MIR3173, TTC38, BEGAIN, TRIM8, MORN4, EXOSC1, PGAM1, HOGA1, SACK1F, ZDHHC16, SH2D4B, AVPI1, PI4K2A, HMX3, ACADSB, MIR379, SNORD114-31,
SNORD114-30, MIR411, MIR380, SNORD114-27, SNORD114-28, SNORD114-29, MIR299, CHST15, SNORD114-14, SNORD114-8, SNORD114-9, SNORD114-7, SNORD114-19, SNORD114-18, SNORD114-13, SNORD114-12, SNORD114-11, SNORD114-10, SNORD114-17, SNORD114-16, SNORD114-15, GSTO2, MIR770, MEG3, SLC25A1,
NDUFA6, WARS1, EVL, DEGS2, MED18, SLC24A4, CLRN3, MRTFA, ZNF25, MIR3157, COL13A1, ZNF518A, CCNJ, SORBS1, ARVCF, FBXO7, MIR346, C22orf42, NUTM2D, FBLN5, RFPL1S, RFPL1, HMGXB4, RASD2, HIRA,
MIR3653, SNORD125, AP1B1, MCM5, SERPINA3, LGI1, BICC1, HELLS, SLIT1-AS1, SESN2, APOL6, DENND5A, GDF2, YY1, UPK3A, DNTT, CACNG2, OPALIN, SERPINA6, CCDC186, GBF1, STK33, MIR4762, MIR1185-2, MIR376A2,
MIR376A1, MIR1193, MIR1197, MIR376C, MIR376B, MIR494, MIR889, MIR539, MIR495, MIR300, MIR381, MIR323A, MIR654, MIR543, MIR758, MIR1185-1, MIR487B, MIR329-2, MIR329-1, AFAP1L2, FBXW4P1, PPARA, WNT7B, CRYBB2, PARG,
FOXI2, LINC00858, GHITM, GPR15LG, LRIT2, LRIT1, CDHR1, CEP128, IFIT3, TM9SF3, KCNJ4, IFI6, MMS19, NIPSNAP1, LINC00523, WBP1L, SFRP5, ZFYVE27, SYNGR1, LRRC20, SNORD114-20, SNORD114-22, SNORD114-23, SNORD114-21, SNORD114-26,
SNORD114-24, SNORD114-25, FGFR2, NDUFA6-DT, CHCHD10, C22orf15, MMP11, VPREB3, ZNF70, NUP50-DT, KIAA0930, MIR1249, CDC42BPB, WAPL, DRICH1, RTL10, GNB1L, ABRAXAS2, OAT, FGR, AKAP6, PHACTR4, CYP2C9, PRR34-AS1, PRR34,
LINC00899, LOC730668, SLC2A11, MIF, KIAA1671, MIF-AS1, NEFH, FAM245A, TANGO2, RHBDD3, SFI1, GSC, PDLIM1, SMN2, SMN1, ZNF37A, SYT15, TRIOBP, PRIMA1, TEX36-AS1, ELFN2, SRRD, HPS4, TFIP11, ASPHD2,
MIR4420, MIDEAS, PRR14L, GPRIN2, ALDH18A1, TXN2, ARHGAP19, RIBC2, SMC1B, IMPA2, MKI67, LIN52, LINC01550, HNRNPF, SMPDL3B, CYP2C19, TTLL5, MIR409, MIR485, MIR154, MIR134, MIR410, MIR668, MIR369, MIR541,
MIR412, MIR496, MIR382, MIR323B, MIR656, MIR655, MIR487A, MIR377, CES5AP1, ZDHHC8BP, OGDHL, C10orf53, CYP26A1, HHEX, PTAFR, IFIT2, MIRLET7A3, MIRLET7B, MIR4763, SETD3, FAM76A, CYP2C18, MYOM3, RRP12, WDR25,
SPEN-AS1, CPXM2, CCSER2, THOC5, CYP46A1, MN1, RNU12, ATP5MGL, CYB5R3, RGL4, ZNF33BP1, RBP4, BPIFC, FFAR4, NKX1-2, EEF1AKMT2, FAM53B, DICER1-AS1, MIR3619, CD164L2, CYP26C1, MIR378F, PPM1F, PNRC2, GPR3,
TOP3B, IFNLR1, A4GALT, HMOX1, CROCC, GAS2L1, RASL10A, ZNF248, PEX26, TUBA8, EMID1, ZRANB1, SERPIND1, EWSR1, MIR4296, NIPAL3, CRYBA4, NECAP2, CRYBB1, FLJ37035, TEX36, MMP21, LOC283038, EDRF1, SRRM1,
GRHL3, MIR548J, PDE6C, MB, LRRC74BNL, RGS10, APOL5, ZNF488, IL22RA1, SNHG3, RCC1, P2RX6, UNC79, DERL3, CROCCP3, SYTL1, LOC644961, TMEM222, MEG9, LDC1P, SPECC1L, ADK, RSPH14, RGR, GNAZ,
POM121L4P, DYNC1H1, RPL21P28, C14orf132, ABLIM1, PIK3AP1, GALE, LYPLA2, HMGCL, CNR2, FUCA1, UQCRHL, P2RX6P, SLC7A4, CLTCL1, FCN3, MAP3K6, OPN4, SLC5A1, GUSBP11, GRID1-AS1, MTRNR2L7, AHDC1, HNRNPR, ZNF436-AS1,
ZNF436, EXOC6, PTPRE, SRSF10, WASF2, IGLL1, UROS, LOC284632, MIR4484, BCCIP, SNAP29, RCAN3AS, STPG1, RCAN3, YPEL1, TCF7L2, POLDIP3, VRK1, CRKL, SHLD2P3, SZRD1, WDTC1, LARGE-AS1, LINC00840, XBP1,
MIR3199-1, MIR3199-2, PITPNB, CCDC117, MIR301B, MIR130B, TMEM191A, SRARP, CTSLP2, C22orf31, MIR4297, CTAGE7P, GLRX3, LOC100288974, EP300, RBM20, RPL11, ID3, LRRC74B, ELOA, ELOA-AS1, PITHD1, LOXL4, FAM25A, MIR4679-1,
MIR4679-2, CERK, TTC28-AS1, BMS1P20, ASAP3, GLUD1, ATP13A2, NUP50, SLC9A1, LINC02914, OR13C2, AIFM3, LINC00602, DHX32, STXBP6, IGLL3P, ARFGAP3, ZBTB17, CPLANE2, THAP7-AS1, ARHGEF19, EPHA2, MIR648, FLJ41941, ZNRF3-AS1,
LAPTM5, SIRAL2, SDHB, ATXN10, ITPK1, MIR650, BCAS1, KCNH5, PADI6, PADI4, LOC646471, MTFR1L, SELENON, PAQR7, AUNIP, CCDC85C, RUNX3, CCNK, EBF3, C10orf143, DDI2, SLC25A34, FBLIM1, SYF2, ANXA11,
RSRP1, E2F2, HTRA1, LRRTM3

Set: KNS81
cell line derived from central nervous system (Cancer Cell Line Encyclopedia)
